Gene list: prkg2
Species: Homo sapiens
Database: Harmonizome dataset GeneRIF Biological Term Annotations
Description: protein kinase, cGMP-dependent, type II. This gene encodes a protein that belongs to the serine/threonine protein kinase family of proteins. The encoded protein plays a role in the regulation of fluid balance in the intestine. A similar protein in mouse is thought to regulate differentiation and proliferation of cells in the colon. Alternate splicing results in multiple transcript variants. [provided by RefSeq, Sep 2013] (NCBI Entrez Gene Database, 5593)
Set type: biological term
Association: gene-biological term associations from literature-supported statements describing functions of genes
Measurement: association by literature curation

Genes (4):
BMP3 PDGFRB PRKG2 RASGEF1B
